iModulon: rcsB KO iModulon
Species: Escherichia coli K-12 MG1655
Database: iModulonDB, dataset precise1k
Function: rcsB KO and associated regulatory changes
Category: Uncharacterized
Method: independent component analysis of an RNA expression compendium
Expression variance explained: 0.25%

Member genes:
- glsA (b0485): glutaminase 1 [Amino acid transport and metabolism]
- ybaT (b0486): putative transporter YbaT [Amino acid transport and metabolism]
- rcsB (b2217): DNA-binding transcriptional activator RcsB [Transcription]
- slp (b3506): starvation lipoprotein [Cell wall/membrane/envelope biogenesis]
- dctR (b3507): putative DNA-binding transcriptional regulator DctR [Transcription]
- gadE (b3512): DNA-binding transcriptional activator GadE [Transcription]
- mdtE (b3513): multidrug efflux pump membrane fusion protein MdtE [Cell wall/membrane/envelope biogenesis]
- gadW (b3515): DNA-binding transcriptional dual regulator GadW [Transcription]
